micro-ribonucleoprotein complex
Homo sapiens, miEAA, miRPathDB GO Cellular component mature

microRNAs (45):
- hsa-miR-130b-3p
- hsa-let-7b-5p
- hsa-miR-6838-5p
- hsa-miR-99a-5p
- hsa-miR-6828-3p
- hsa-miR-5094
- hsa-miR-21-5p
- hsa-miR-548v
- hsa-miR-1184
- hsa-miR-107
- hsa-miR-148b-3p
- hsa-miR-152-3p
- hsa-miR-6856-3p
- hsa-miR-15a-5p
- hsa-miR-195-5p
- hsa-miR-15b-5p
- hsa-miR-424-5p
- hsa-miR-301a-3p
- hsa-miR-4795-3p
- hsa-miR-185-5p
- hsa-miR-628-3p
- hsa-miR-652-3p
- hsa-miR-3666
- hsa-miR-484
- hsa-miR-126-5p
- hsa-miR-130a-3p
- hsa-miR-19b-3p
- hsa-miR-382-3p
- hsa-miR-4295
- hsa-miR-301b-3p
- hsa-miR-103a-3p
- hsa-miR-6782-3p
- hsa-miR-497-5p
- hsa-miR-93-3p
- hsa-miR-582-5p
- hsa-miR-30d-5p
- hsa-miR-20a-5p
- hsa-miR-454-3p
- hsa-miR-148a-3p
- hsa-miR-31-3p
- hsa-miR-19a-3p
- hsa-let-7a-5p
- hsa-miR-3121-3p
- hsa-miR-325
- hsa-miR-3616-3p
